Gene set: FANCONI ANEMIA, COMPLEMENTATION GROUP D2
Species: Homo sapiens
Database: Enrichr library DisGeNET
Set type: genes associated with a disease
Resource: https://www.disgenet.org

Genes (14):
BRCA1, CBLL2, FANCD2, FANCD2OS, FANCI, FANCL, MUL1, PCNA, PRKN, RAD51, REV3L, RPA2, USP1, WDR48
